Organism: Mus musculus
Source: miEAA, miRWalk GO mature

microRNAs (6):
- mmu-miR-106b-5p
- mmu-miR-124-3p
- mmu-miR-17-5p
- mmu-miR-195a-5p
- mmu-miR-20a-5p
- mmu-miR-758-3p

microRNA set: GO0045839 negative regulation of mitosis
